Organism: Canis lupus familiaris
Source: Gene Ontology annotations
Aspect: molecular function
Evidence codes: IBA biological aspect of ancestor; IEA electronic annotation

Genes annotated directly (1):
- SMARCAL1 (SWI/SNF related, matrix associated, actin dependent regulator of chromatin, subfamily a like 1): enables, IBA

Genes annotated directly: enables, IBA; IEA (6):
BLM, FANCM, RECQL, RECQL4, RECQL5, WRN

GO term: four-way junction helicase activity
Unwinding a DNA helix of DNA containing four-way junctions, including Holliday junctions, driven by ATP hydrolysis.
Identifier: GO:0009378
Synonyms: ATP-dependent four-way junction DNA helicase activity; ATP-dependent four-way junction helicase activity
Parent terms: is a DNA helicase activity
